Gene set: Dendritic Cell Peripheral Blood Human
Species: Homo sapiens
Database: Enrichr library CellMarker 2024
Set type: marker genes of a cell type
Resource: http://bio-bigdata.hrbmu.edu.cn/CellMarker/

Genes (28):
CD1E, CD80, CD83, CD86, CLEC10A, CLEC12A, CLEC4C, CST3, CYBA, FCER1A, HPGD, HSPA5, IFI6, IFITM3, IL3RA, IL5RA, IRF7, IRF8, ISG15, JCHAIN, LILRA4, LILRB4, MS4A3, MZB1, NELL1,
PLD4, RPS27A, THBD
